Organism: Homo sapiens
Source: Harmonizome dataset GeneSigDB Published Gene Signatures
Set type: PubMedID
Association: gene-PubMedID associations by PubMedID of publication reporting gene signature
Measurement: association by data aggregation

Genes (16):
CCNB2, F12, MAP4, NUP107, PLK1, CDC20, MKI67, NUDC, CIAO1, PSMC2, SNRPA1, AKT1, SAP130, GTF2F1, KMT2C, AURKA

Set: 15467184-Table1b
Study: PMID:15467184
Link: http://genesigdb.org/genesigdb/signaturedetail.jsp?signatureId=15467184-Table1b
